# oncocytic carcinoma of the thyroid

Organism: Homo sapiens
Source: Alliance of Genome Resources disease annotations
Evidence codes: IAGP association of genotype and phenotype; IEA electronic annotation; IEP expression pattern

A thyroid gland follicular carcinoma that is characterized by the presence of large cells with eosinophilic granular cytoplasm and pleomorphic nuclei with prominent, eosinophilic nucleoli.

Associated genes (4):
- CBX7 (chromobox 7): marker, IEP PMID:25759796
- NDUFA13 (NADH:ubiquinone oxidoreductase subunit A13): implicated, IAGP
- PSMB9 (proteasome 20S subunit beta 9): marker, IEP PMID:19924240
- TIMM44 (translocase of inner mitochondrial membrane 44): implicated via orthology, IEA based on TIM44 (Sce)

Identifier: DOID:8161
Synonyms: follicular thyroid cancer, Hurthle cell type; Hurthle cell carcinoma of the thyroid; Hurthle cell thyroid neoplasia; oncocytic (Hurthle-cell) carcinoma; thyroid gland Hurthle cell carcinoma; thyroid gland oncocytic carcinoma
Parent terms: is a follicular thyroid carcinoma
